Organism: Sus scrofa
Source: Gene Ontology annotations
Aspect: cellular component
Evidence codes: IBA biological aspect of ancestor; IEA electronic annotation; ISS sequence or structural similarity

Genes annotated directly (13):
- MGLL (monoglyceride lipase): is active in, IEA
- PLIN3 (perilipin 3): is active in, IBA | located in, IEA; ISS | part of, ISS
- LIPE (lipase E, hormone sensitive type): located in, IEA; ISS
- CIDEC (cell death inducing DFFA like effector c): is active in, IEA | located in, IEA
- PLIN2 (perilipin 2): is active in, IBA | located in, ISS; IEA | part of, ISS
- ABHD5 (abhydrolase domain containing 5, lysophosphatidic acid acyltransferase): is active in, IBA | located in, IEA; ISS
- CIDEA (cell death inducing DFFA like effector a): colocalizes with, IEA | is active in, IBA | located in, IEA
- FABP4 (fatty acid binding protein 4): is active in, IEA
- ALOX15 (arachidonate 15-lipoxygenase): located in, IEA; ISS
- RSAD2 (radical S-adenosyl methionine domain containing 2): located in, IEA; ISS
- RAB40C (RAB40C, member RAS oncogene family): colocalizes with, IEA
- CIDEB (cell death inducing DFFA like effector b): is active in, IBA; IEA | located in, IEA
- TRAF6 (TNF receptor associated factor 6): located in, ISS; IEA

Genes annotated directly: located in, IEA (47):
- APOB (apolipoprotein B)
- AIFM2 (AIF family member 2)
- RAB7A (RAB7A, member RAS oncogene family)
- GAPDH (glyceraldehyde-3-phosphate dehydrogenase)
- ACSL3 (acyl-CoA synthetase long chain family member 3)
- ZW10 (zw10 kinetochore protein)
- TAOK3 (TAO kinase 3)
- HSD17B13 (hydroxysteroid 17-beta dehydrogenase 13)
- ALOX15B (arachidonate 15-lipoxygenase type B)
- DGAT2 (diacylglycerol O-acyltransferase 2)
- SPART (spartin)
- PNPLA7 (patatin like phospholipase domain containing 7)
- ZFYVE1 (zinc finger FYVE-type containing 1)
- CKAP4 (cytoskeleton associated protein 4)
- SMPD1 (sphingomyelin phosphodiesterase 1)
- CYB5R3 (cytochrome b5 reductase 3)
- RAB3GAP1 (RAB3 GTPase activating protein catalytic subunit 1)
- ALOX5 (arachidonate 5-lipoxygenase)
- VPS13A (vacuolar protein sorting 13 homolog A)
- NSDHL (NAD(P) dependent 3-beta-hydroxysteroid dehydrogenase NSDHL)
- UBE2G2 (ubiquitin conjugating enzyme E2 G2)
- ALOX12 (arachidonate 12-lipoxygenase, 12S type)
- HSD3B7 (hydroxy-delta-5-steroid dehydrogenase, 3 beta- and steroid delta-isomerase 7)
- BCAP31 (B cell receptor associated protein 31)
- PISD (phosphatidylserine decarboxylase)
- RAB18 (RAB18, member RAS oncogene family)
- LOC110259135
- GBF1 (golgi brefeldin A resistant guanine nucleotide exchange factor 1)
- BSCL2
- FAF2 (Fas associated factor family member 2)
- C18orf32
- PLIN4 (perilipin 4)
- ALOXE3 (arachidonate lipoxygenase 3)
- LOC102159510 (polyprenol dehydrogenase)
- LMLN (leishmanolysin like peptidase)
- AUP1
- GIMAP2 (GTPase, IMAP family member 2)
- LPCAT2 (lysophosphatidylcholine acyltransferase 2)
- LDAF1
- ALOX12B (arachidonate 12-lipoxygenase, 12R type)
- C19orf12
- A0A5G2RD16
- LPCAT1 (lysophosphatidylcholine acyltransferase 1)
- IRAK1 (interleukin 1 receptor associated kinase 1)
- VCP (valosin containing protein)
- VPS13C (vacuolar protein sorting 13 homolog C)
- IRGC (immunity related GTPase cinema)

Genes annotated directly: is active in, IBA | located in, IEA (10):
ACSL4, CES1, HSD17B11, LDAH, LSS, PLIN1, PLIN5, PNPLA2, PNPLA3, RDH10

Genes annotated directly: is active in, IBA (7):
ADIG, DHRS3, F1S650, LOC100626876, LOC100736962, PNPLA1, SCCPDH

GO term: lipid droplet
An intracellular non-membrane-bounded organelle comprising a matrix of coalesced lipids surrounded by a phospholipid monolayer. May include associated proteins.
Identifier: GO:0005811
Synonyms: adiposome; lipid body; lipid particle
Parent terms: is a intracellular membraneless organelle
